positive regulation of T cell differentiation
Homo sapiens, miEAA, miRPathDB GO Biological process mature

microRNAs (7):
- hsa-miR-130a-3p
- hsa-miR-133b
- hsa-miR-146a-5p
- hsa-miR-200c-3p
- hsa-miR-21-5p
- hsa-miR-34b-5p
- hsa-miR-503-3p
